Gene list: TYMP
Species: Homo sapiens
Database: Harmonizome dataset Pathway Commons Protein-Protein Interactions
Description: thymidine phosphorylase. This gene encodes an angiogenic factor which promotes angiogenesis in vivo and stimulates the in vitro growth of a variety of endothelial cells. It has a highly restricted target cell specificity acting only on endothelial cells. Mutations in this gene have been associated with mitochondrial neurogastrointestinal encephalomyopathy. Multiple alternatively spliced transcript variants have been identified. [provided by RefSeq, Apr 2012] (NCBI Entrez Gene Database, 1890)
Link: http://www.ncbi.nlm.nih.gov/gene/1890
Set type: interacting protein
Association: protein-protein associations from low-throughput or high-throughput protein-protein interaction data
Measurement: association by data aggregation

Genes (86):
AAR2 ACTR3 ANAPC1 ANAPC2 ANAPC4 ANAPC7 ANXA4 ANXA8 ANXA8L1 ARF4 BSG CA2 CAPZA2 CCNA2 CCNB1 CCNB2 CCNO CDC23 CDC25C CDC27 CDK1 CDK17 CDK5 CDKN1B CDKN1C
CKS1B CKS2 CORO1C CPS1 DDX5 DYNC1H1 EEF2 EFTUD2 EIF4A1 EIF4E ESPL1 EZR FOLR1 GAPDH GDI2 GNAI2 GNB1 GNB2 GNB4 HNRNPA1 HNRNPA1L2 HNRNPU HSP90AA1 IDE IQGAP1
KIF24 MAD1L1 MISP NEXN NRF1 NSUN2 NUDCD1 PALM2AKAP2 PDLIM7 PGK1 PHGDH PKM PKMYT1 PPIA PPL PPP1CA PPP1R12A PRPF8 SERPINB5 SKP1 SKP2 SNRNP200 SNRNP40 SPECC1 SPRR2A
SPRR2B SPRR2E SPTBN2 SSBP1 SUMO2 SVIL TJP1 TMOD3 TRIM29 UBC WEE1
